negative regulation of cytoplasmic pattern recognition receptor signaling pathway
Gallus gallus, Gene Ontology annotations

Any process that stops, prevents, or reduces the frequency, rate or extent of the series of a cytoplasmic pattern recognition receptor signaling pathway.

Identifier: GO:0039532
Synonyms: negative regulation of cytosolic pattern recognition receptor signaling pathway
Parent terms: is a negative regulation of immune system process; is a regulation of cytoplasmic pattern recognition receptor signaling pathway; is a negative regulation of intracellular signal transduction
Regulates: negatively regulates cytoplasmic pattern recognition receptor signaling pathway
Child terms with annotated genes: negative regulation of toll-like receptor 3 signaling pathway (3); negative regulation of toll-like receptor 9 signaling pathway (5); negative regulation of MDA-5 signaling pathway (3); negative regulation of RIG-I signaling pathway (5); negative regulation of nucleotide-binding domain, leucine rich repeat containing receptor signaling pathway (3); negative regulation of inflammasome-mediated signaling pathway (12); negative regulation of cGAS/STING signaling pathway (9)
Aspect: biological process
Evidence codes: IEA electronic annotation

Genes annotated directly: involved in, IEA (5):
ITCH MARCHF5 TARBP2 TAX1BP1 TSPAN6

Further genes annotated to more specific terms (37):
PRMT5, PPT1, GPATCH3, OGT, PRKDC, FAM120C, CSNK1A1, ZDHHC12, NLRX1, RIOK3, ABHD17A, NLRC3, UBQLN1, LYPLAL1, C1QBP, PLD3, AARS2, CPTP, UFD1, ABHD8, PARP1, SMPDL3A, TNFAIP3, RNF170, DHX58,
PTPRS, ZDHHC18, TRIM65, PCBP2, TREM2, GRAMD4, ZNFX1, PTPN22, ENPP3, HSPA8, PLD4, ERBIN
